microRNA set: FRYL
Species: Homo sapiens
Database: miEAA, miRTarBase mature

microRNAs (16):
hsa-miR-128-3p, hsa-miR-376c-5p, hsa-miR-27a-3p, hsa-miR-376b-5p, hsa-miR-16-5p, hsa-miR-195-5p, hsa-miR-27b-3p, hsa-miR-3681-5p, hsa-miR-1261, hsa-miR-224-5p, hsa-miR-15a-5p, hsa-miR-216a-3p, hsa-miR-3681-3p, hsa-miR-3171, hsa-miR-15b-5p, hsa-miR-6849-5p
